Organism: Macaca mulatta
Source: Gene Ontology annotations
Aspect: biological process
Evidence codes: IBA biological aspect of ancestor; IEA electronic annotation

Genes annotated directly (2):
- DCLRE1B (DNA cross-link repair 1B): involved in, IEA
- TERF2 (telomeric repeat binding factor 2): involved in, IBA; IEA

GO term: telomeric loop formation
The process in which linear telomeric DNA is remodeled into duplex loops, by the invasion of a 3' single-stranded overhang into the duplex region.
Identifier: GO:0031627
Synonyms: T loop biosynthesis; T loop formation; t-loop biosynthesis; t-loop formation
Parent terms: is a telomere maintenance
